pyloric stenosis
Mus musculus, Mouse Genome Informatics, Mammalian Phenotype annotations of single-gene genotypes

abnormal narrowing or constriction of the gastric outlet of the stomach, often due to muscular hypertrophy or scarring from local inflammation

Identifier: MP:0003307
Parent terms: is a abnormal stomach pyloric region morphology

Genes whose perturbation gives this phenotype (4):
- Irag1 (inositol 1,4,5-triphosphate receptor associated 1): Irag1<tm1Jens>/Irag1<tm1Jens> PMID:15483626
- Nos1 (nitric oxide synthase 1, neuronal): Nos1<tm1Plh>/Nos1<tm1Plh> PMID:7505721; Nos1<tm2Plh>/Nos1<tm2Plh> PMID:12072412
- Gdnf (glial cell line derived neurotrophic factor): Gdnf<tm1Bbd>/Gdnf<tm1Bbd> PMID:8657306; Gdnf<tm2Bbd>/Gdnf<tm2Bbd> PMID:8657306
- Prkg1 (protein kinase, cGMP-dependent, type I): Prkg1<tm1Hfm>/Prkg1<tm1Hfm> PMID:9606187
